heparanase activity
Sus scrofa, Gene Ontology annotations

Catalysis of the endohydrolysis of (1->4)-beta-D-glycosidic bonds of heparan sulfate chains in heparan sulfate proteoglycan.

Identifier: GO:0030305
Parent terms: is a hydrolase activity, hydrolyzing O-glycosyl compounds
Aspect: molecular function
Evidence codes: IEA electronic annotation

Genes annotated directly (1):
- HPSE (heparanase): enables, IEA
